Organism: Rattus norvegicus
Source: Alliance of Genome Resources disease annotations
Evidence codes: IEP expression pattern

Associated genes (2):
- Tlr4 (toll-like receptor 4): marker, IEP PMID:22209940
- Tlr2 (toll-like receptor 2): marker, IEP PMID:22209940

Disease: hymenolepiasis
A parasitic helminthiasis infectious disease that involves infection of the bowel by Hymenolepis nana or Hymenolepis diminuta. The symptoms include diarrhea, gastrointestinal discomfort, itchy anus, poor appetite and weakness.
Identifier: DOID:10074
Synonyms: dwarf tapeworm infection; Hymenolepiases; Hymenolepis Infection; Hymenolepis Infections; hymenolepis infectious disease
Parent terms: is a parasitic helminthiasis infectious disease; is a Cestode Infections
